# Cppaapp

Organism: Caenorhabditis elegans
Source: Alliance of Genome Resources curated wild-type expression

Embryonic cell of pedigree Cppaapp.

Genes expressed here (2):
- hlh-1 (Myoblast determination protein 1 homolog): (Nematoda Life Stage, immunohistochemistry) PMID:2175254; (Nematoda Life Stage, RNA in situ) PMID:7607073
- pha-1 (F-box domain-containing protein;FTH domain-containing protein): (Nematoda Life Stage, in situ reporter) PMID:7607088

Identifier: WBbt:0006014
Parent terms: is a body wall muscle cell from C lineage; is a embryonic cell; is a VLR
